Organism: Caenorhabditis elegans
Source: WormEnrichr library GO Cellular Component AutoRIF Predicted zscore
Set type: genes predicted for the term from their co-expression with genes already linked to it

Genes (200):
F30H5.3, K09G1.1, subs-4, pat-2, bre-1, dpy-18, F23H12.5, T10H10.2, asb-2, bus-5, K02G10.5, F52F10.2, deb-1, lon-3, mlt-8, F09B12.3, F07A11.4, blmp-1, smp-2, AC3.5, itx-1, tyr-6, vha-11, abu-12, ptr-4,
col-17, gly-8, C01B10.11, H42K12.3, prmn-1, dsc-4, F01G10.10, eps-8, dpy-20, C05D10.4, mlt-10, sqt-1, F01D5.6, C14H10.3, lgc-22, T27A10.6, vab-19, bbln-1, tba-4, dec-7, sqt-2, fdgt-1, ptr-16, Y71G12B.25, F35H10.10,
ptr-11, H03E18.1, clec-180, cor-1, F16F9.4, F36G3.1, gei-1, phg-1, alh-3, lev-11, inx-16, C34C6.3, grh-1, aagr-4, dbd-19, C01F1.5, fkb-3, lon-8, cfh-1, pan-1, hum-6, K02E11.10, glf-1, gas-1, acn-1,
tdo-2, ZK1025.2, mua-6, K03B8.6, dpy-8, F15B9.8, ptr-1, rol-6, mltn-3, emb-9, ZK1025.8, ptc-3, srf-3, cyp-42A1, pqn-35, F56D3.1, T06A4.3, nrfl-1, hex-2, lgx-1, sma-5, dbd-8, Y34B4A.10, ifb-1, nep-22,
T03D8.6, lin-42, acs-5, ZC123.1, F46C8.8, nhr-41, tag-297, T06D8.10, T04B8.5, C05C8.7, test-1, R07E3.1, C06G1.1, tsp-14, mans-2, grl-16, nas-37, C18D11.1, grl-7, sups-1, gtnt-16, dpy-9, acy-3, T19B10.2, dpy-13,
gsnl-1, T26C5.2, dre-1, txdc-12.1, inx-13, D2092.4, ZK1025.3, sdha-1, F44E2.4, fut-8, agmo-1, nas-15, ZK154.1, ucr-2.2, lips-9, qua-1, fkb-5, mnr-1, acs-20, mlt-9, got-1.2, F49E10.2, noah-2, atn-1, unc-82,
Y46G5A.29, Y43F4A.1, mct-4, idpp-1, vha-20, ifd-1, rml-4, phy-2, ptr-14, haf-9, nekl-3, dpy-11, pcp-3, C23H3.2, C18B2.5, Y57G11C.31, K08E7.5, oac-46, tmem-24, dpy-5, mboa-1, csq-1, C34F6.1, F14B8.5, grd-1,
col-173, F13D11.4, C38H2.2, Y54F10AM.8, cdh-12, haf-4, dpy-2, inx-15, unc-52, mua-3, zipt-13, T06G6.6, myrf-1, Y65B4BL.1, maph-1.1, dpy-4, scav-1, wdr-62, nhx-9, ptr-18, dhcr-24, C34C12.6, alp-1, cgr-1, F46G11.2

Gene list: collagen and cuticulin-based cuticle extracellular matrix (GO:0060102)
